Organism: Homo sapiens
Source: Harmonizome dataset GeneRIF Biological Term Annotations
Set type: biological term
Association: gene-biological term associations from literature-supported statements describing functions of genes
Measurement: association by literature curation

Genes (7):
CXCL8, FCER1A, KIT, LAT2, TNF, TREM1, TYROBP

Gene set: ntal
